Organism: Homo sapiens
Source: Probes & Drugs

Targets (9):
- AURKA (aurora kinase A): biochemical pActivity 5.09
- CSNK2A1 (casein kinase 2 alpha 1): biochemical pActivity 4.39
- SGK1 (serum/glucocorticoid regulated kinase 1): biochemical pActivity 5.88
- AKT3 (AKT serine/threonine kinase 3): biochemical pActivity 5.35
- AKT1 (AKT serine/threonine kinase 1): biochemical pActivity 5.35
- CHEK1 (checkpoint kinase 1): biochemical pActivity 8.21; cellular pActivity 4.6
- CSNK2A2 (casein kinase 2 alpha 2): biochemical pActivity 4.39
- AKT2 (AKT serine/threonine kinase 2): biochemical pActivity 5.35
- CSNK2B (casein kinase 2 beta): biochemical pActivity 4.39

Compound: PD086231
